Transcription factor: ZNF630 (zinc finger protein 630)
Species: Homo sapiens
Database: ChEA3 tissue library, breast
Content: genes co-expressed with the factor in samples of this tissue

Co-expressed genes (300):
MYO16 PBX4 RP11-98H4.4 RP11-700P18.1 CTB-47B8.1 LEKR1 GPR132 GTF2B YWHABP2 ADGRG5 MT1H RP11-492I2.1 RP11-1H8.1 SNTG2 NDUFB4P10 ATG12P2 RP11-629B11.4 RP11-62E14.2 NCBP2AS2 MT1G AC097713.5 AC078974.2 RP11-252I14.2 ETF1P2 RPS26P43
RP11-466F5.6 RPL21P132 RP11-62J1.3 RALGAPB RP11-278C7.2 VRTN KLRC4 KLRC4-KLRK1 CITED2 GPM6B CICP19 CASS4 KBTBD12 MTATP6P24 CTC-512J14.5 GGTLC2 PITPNC1 NEFHP1 RPL34P31 KLRK1 RPL30P7 MGAT4C RP11-492D6.3 CD300LD RP11-548K12.6
ARL11 DDX25 SUMO4 MED26 MTND6P13 DORIP1 RP13-488H8.1 GOLGA2P4 PRKCH CTD-2583A14.9 RPL23AP68 ZNF616 RP4-581F12.1 TRIM24 RP11-223J6.1 ZNF671 USP6 MTND1P5 ADAM6 RP11-536L3.4 DMC1 RP11-269G24.8 RP1-261D10.1 ARK2C SLC36A3
ZAN ZNF619 AP005901.1 GPR83 PDE4C CBFA2T2 RAB44 CCNB3P1 CDK19 TAS1R2 LPAL2 SNRPGP5 B3GALNT2 OR1A1 SIGLEC8 RP11-810K23.6 HMGB1P14 ZNF570 ARL6IP1P1 TCF21 ASIC2 AC007256.5 CTB-158E9.2 TMEM97P1 SPATA31C1
IFNLR1 KRTAP4-5 SLC26A8 USP17L24 USP17L25 USP17L26 TNFAIP3 LA16C-60H5.7 R3HDML PTGER4 GAPDHP45 ZNF555 GRM7 KRTAP4-1 ZBTB32 SALL4P6 PACRGL ZBTB3 RP11-549L6.2 TMEM17 GAPDHP23 TMEM116 RPS19P3 UBBP3 RP11-395C3.1
LY6L ZNF766 SLC4A9 CST11 CTC-295J13.3 RASGRP3 ZNF283 CCDC27 CCDC38 IFNA10 IGHVII-78-1 FMO9P TMEM114 AC097523.1 OR10H1 MTUS2 BMS1P8 ZNF639 ZNF563 TMEM235 RP11-109N23.5 ALG1L15P C3orf49 BEST1 OR4G4P
RP11-390K5.1 DRD3 PEAK3 MISO1 ZNF536 ATP4A NLRP12 KRT8P19 FBXO36 SLC6A20 DUXB KIR3DX1 CACNA1F KSR2 RP11-885B4.2 DMRTB1 KRT74 SLAMF1 TTBK1 CH507-236L23.5 AC136289.1 MAGEA10 ING1 AC138035.3 ACTL7B
SPMAP1 RPL34P29 RP5-859M6.1 DPEP3 RPSAP66 OR2L1P LRTOMT GNAT1 MAG LPO R3HDM4 NPAP1P6 CTD-2200P10.1 ACTR3C AC062016.2 TAC4 RPSAP15 PHOX2B ACNATP THEMIS METTL6 FGF6 GGTA2P RP11-1110J8.1 SHC1P1
OR4A4P OR4B1 AC105339.1 AC114814.2 OR7A18P FGF9 ECM1P2 CCDC12 IZUMO1R RPSAP34 GYG1P1 DUX4L16 PURA RP11-378I6.2 FGFR3P1 CTD-2555K7.3 RP11-345P4.11 RP11-20P5.2 OR2P1P AC093166.2 RP11-646I6.3 TNRC18P2 POM121L10P MTND2P17 GTF2IP7
RP5-998G20.1 AC068831.12 RP4-562J12.1 NYX ZNF774 IMP3P1 SRRM4 MRPS21P2 RP11-335G20.7 IL17B U51561.1 MUC17 DUSP8P2 OR51S1 CICP7 ZNF716 C10orf62 RPL29P25 CLRN2 DNM1P34 ZNF19 AC002523.1 RP1-169K13.3 CTRB1 TYW5
CTB-134H23.3 RP11-570J4.2 RP11-548K12.7 RPS2P24 ZNF429 MYLIP EPC1 RP11-308D16.2 LHFPL1 UGT2A2 TAAR2 HSD3BP1 CTB-167G5.6 DNAJB1P1 CTC-326K19.6 SPATA31F2P RP11-231P20.2 RP1-159M24.1 NTSR2 POM121L4P SFTPA1 DAGLB MARK2P17 CTD-2206N4.4 RP4-654C18.1
AC104131.1 SERPINA2 OR6J1 RP11-963H1.1 RP11-959I15.1 NONOP2 AC017035.2 SLC7A14 MPZL3 LGI3 SNX18P3 GAPDHP21 TRIM48 CAPZA3 DRAXIN H2AZP6 OTOA FAM221B AC008850.3 TTLL2 NUS1P3 CA5B ZNF564 OR11M1P FBXO43
